Organism: Escherichia coli K-12
Source: Gene Ontology annotations
Aspect: molecular function
Evidence codes: IDA direct assay; IEA electronic annotation

Genes annotated directly (2):
- ycgM: enables, IDA PMID:38287013; IEA
- fumA (fumarase A): enables, IDA PMID:8422384; IEA

GO term: oxaloacetate tautomerase activity
Catalysis of the reaction: oxaloacetate = enol-oxaloacetate.
Identifier: GO:0050163
Parent terms: is a intramolecular oxidoreductase activity, interconverting keto- and enol-groups
